# Pethidine

Organism: Homo sapiens
Source: Harmonizome dataset DrugBank Drug Targets
Set type: drug
Association: protein-drug associations by manual literature curation
Measurement: association by literature curation

Genes (21):
ALB, CHRM1, CHRM2, CHRM3, CHRM4, CHRM5, CYP2B6, CYP2C19, CYP2D6, CYP3A4, GRIN1, GRIN2A, GRIN2B, GRIN2C, GRIN2D, OPRK1, OPRM1, ORM1, SLC6A2, SLC6A3, SLC6A4

Link: http://www.drugbank.ca/drugs/DB00454
